Organism: Homo sapiens
Source: Probes & Drugs

Targets (11):
- CHRNA4 (cholinergic receptor nicotinic alpha 4 subunit): biochemical pActivity 10.21
- CHRNA2 (cholinergic receptor nicotinic alpha 2 subunit): biochemical pActivity 10.21
- CHRNB2 (cholinergic receptor nicotinic beta 2 subunit): biochemical pActivity 10.21
- CHRNA6 (cholinergic receptor nicotinic alpha 6 subunit): biochemical pActivity 10.21
- CHRNA3 (cholinergic receptor nicotinic alpha 3 subunit): biochemical pActivity 10.21
- CHRNB3 (cholinergic receptor nicotinic beta 3 subunit): biochemical pActivity 10.21
- CHRNA7 (cholinergic receptor nicotinic alpha 7 subunit): biochemical pActivity 10.21
- CHRNA9 (cholinergic receptor nicotinic alpha 9 subunit): biochemical pActivity 10.21
- CHRNB4 (cholinergic receptor nicotinic beta 4 subunit): biochemical pActivity 10.21
- CHRNA5 (cholinergic receptor nicotinic alpha 5 subunit): biochemical pActivity 10.21
- CHRNA10 (cholinergic receptor nicotinic alpha 10 subunit): biochemical pActivity 10.21

Compound: PD089861
